# Taurine and hypotaurine metabolism

Organism: Drosophila melanogaster
Source: FlyEnrichr library KEGG 2019
Set type: genes taking part in a curated pathway

Genes (9):
- b (black)
- CG1492 (uncharacterized protein)
- CG17636 (uncharacterized protein)
- CG4829 (uncharacterized protein)
- CG5493 (uncharacterized protein)
- CG5618 (uncharacterized protein)
- CG7550 (uncharacterized protein)
- Gad1 (Glutamic acid decarboxylase 1)
- Ggt-1 (gamma-glutamyl transpeptidase)
